GO term: positive regulation of ergosterol biosynthetic process
Species: Schizosaccharomyces pombe
Database: Gene Ontology annotations
Description: Any process that activates or increases the frequency, rate or extent of the chemical reactions and pathways resulting in the formation of ergosterol.
Identifier: GO:0070452
Synonyms: positive regulation of ergosterol anabolism; positive regulation of ergosterol biosynthesis; positive regulation of ergosterol formation; positive regulation of ergosterol synthesis; up regulation of ergosterol biosynthetic process; up-regulation of ergosterol biosynthetic process
Parent terms: is a regulation of ergosterol biosynthetic process; is a positive regulation of sterol biosynthetic process; is a positive regulation of alcohol biosynthetic process
Regulates: positively regulates ergosterol biosynthetic process
Aspect: biological process
Evidence codes: IC inferred by curator

Genes annotated directly (1):
- scp1 (Sre1 cleavage-activating protein Scap Scp1): involved in, IC
